regulation of adaptive immune response
Mus musculus, Gene Ontology annotations

Any process that modulates the frequency, rate, or extent of an adaptive immune response.

Identifier: GO:0002819
Parent terms: is a regulation of immune response
Regulates: regulates adaptive immune response
Child terms with annotated genes: negative regulation of adaptive immune response (73); positive regulation of adaptive immune response (169); regulation of adaptive immune response based on somatic recombination of immune receptors built from immunoglobulin superfamily domains (242); regulation of adaptive immune memory response (3)
Aspect: biological process
Evidence codes: IDA direct assay; IEA electronic annotation; IGI genetic interaction; IMP mutant phenotype; ISO sequence orthology; ISS sequence or structural similarity; TAS traceable author statement

Genes annotated directly (9):
- Adcy7 (adenylate cyclase 7): involved in, IMP PMID:20505140
- Ahr (aryl-hydrocarbon receptor): involved in, ISS; ISO
- Cd160 (CD160 antigen): involved in, IEA
- Dusp10 (dual specificity phosphatase 10): acts upstream of or within, IMP PMID:15306813
- Il4i1 (interleukin 4 induced 1): involved in, ISS; ISO
- Irf1 (interferon regulatory factor 1): involved in, TAS PMID:21909274
- Irf7 (interferon regulatory factor 7): involved in, ISS; IEA; ISO
- Ripk3 (receptor-interacting serine-threonine kinase 3): involved in, IGI with Fadd PMID:21876153
- Tnfsf4 (tumor necrosis factor (ligand) superfamily, member 4): involved in, IDA PMID:20844189

Further genes annotated to more specific terms (248):
4930438A08Rik, 6030468B19Rik, Ada, Ager, Akirin2, Alox15, Anxa1, Aplf, Arg1, Arid5a, Ascl2, Atad5, Azgp1, B2m, Bcl6, Brd2, Brd4, Btk, Btla, C3, C4bp, Card9, Ccl19, Ccr2, Ccr7,
Cd1d1, Cd226, Cd24a, Cd274, Cd28, Cd4, Cd40, Cd44, Cd46, Cd55, Cd55b, Cd69, Cd7, Cd74, Cd80, Cd81, Ceacam1, Clcf1, Clec4g, Clec4n, Clec7a, Cr1l, Cr2, Cyrib, Dennd1b,
Dpp4, Dusp22, Eif2ak4, Ep300, Ephb2, Exosc3, Exosc6, Fadd, Fbxo38, Fcer1a, Fcer1g, Fcer2a, Fcgr1, Fcgr2b, Fcgr3, Foxj1, Foxp3, Fut7, Fzd5, Gata3, Gimap3, Gimap5, H2-D1, H2-DMa, H2-K1,
H2-L, H2-M1, H2-M10.1, H2-M11, H2-M2, H2-M3, H2-M9, H2-Q10, H2-Q6, H2-Q7, H2-Q8, H2-Q9, H2-T23, H2-T24, H2-T3, H2-T5, H60b, H60c, Havcr2, Hfe, Hlx, Hmces, Hmgb1, Hpx, Hspa8,
Hspd1, Ifnb1, Ifng, Ighe, Ighg, Ighg1, Ighg2a, Ighg2b, Ighg2c, Ighg3, Il12a, Il12b, Il12rb1, Il18, Il18r1, Il1b, Il1r1, Il1rl1, Il2, Il20rb, Il23a, Il23r, Il27, Il27ra, Il33,
Il4, Il4ra, Il6, Il6st, Il7r, Jak2, Jak3, Klhl22, Klrd1, Kmt5b, Kmt5c, Lag3, Lao1, Lgals1, Loxl3, Lta, Mad2l2, Malt1, Map3k7, Mapk3, Mef2c, Mif, Mir181b-1, Mir181b-2, Mir301,
Mir326, Mlh1, Mr1, Msh2, Muc4, Nckap1l, Ndfip1, Nectin2, Nfkbid, Nfkbiz, Nlrp10, Nlrp3, Nmu, Nmur1, Nod2, Nsd2, Opa1, Otud5, P2rx7, Pagr1a, Parp3, Paxip1, Pdcd1, Pf4, Pkn1,
Pla2g4a, Pms2, Pnp, Ppp3cb, Prkaa1, Prkcq, Prkcz, Ptpn6, Ptprc, Pvr, Pycard, Raet1a, Raet1b, Raet1c, Raet1d, Raet1e, Rc3h1, Rc3h2, Rif1, Ripk2, Rsad2, Samsn1, Sash3, Sectm1a, Sectm1b,
Shld1, Shld2, Shld3, Sirt1, Skap1, Slamf1, Slc11a1, Slc15a4, Slc22a13, Smad7, Socs5, Spn, Stat5a, Stat6, Stx7, Supt6, Susd4, Syvn1, Tap2, Tbx21, Tfrc, Tgfb1, Tnf, Tnfaip3, Tnfrsf13c,
Tnfrsf14, Tnfrsf1b, Tnfsf13, Tnfsf13b, Tnfsf18, Traf2, Traf6, Trem2, Trp53bp1, Trpm4, Tyk2, Ufl1, Usp5, Vsir, Was, Xcl1, Ywhag, Zbtb1, Zbtb7b, Zc3h12a, Zdhhc9, Zp3, Zp3r
